# ZBED9 (SCAN domain containing 3)

Organism: Homo sapiens
Source: ChEA3 tissue library, circulatory
Content: genes co-expressed with the factor in samples of this tissue

Co-expressed genes (300):
ARX, HOMER2, KIF3B, Z97634.3, KLHDC7A, OR9Q1, IFNL3P1, SYT12, MYO3B, CACNA1E, LYPD4, UBTFL11, ASIC2, RP11-629F19.1, AC013470.8, RP5-928E24.4, GRM3, TBR1, GGT6, HTATSF1P1, HMGN2P17, RP11-401N16.2, NMD3, LRRC4C, RP11-492D6.3,
ARHGAP44, CNOT7, CIROZ, SLITRK2, KAT7, CRB1, RP1-296G17.3, EEF1A1P31, PCNX2, RP11-113I24.1, AC091493.1, AC073055.2, AMER3, AC013474.4, AC004386.4, NUTF2, CNEP1R1, GJD2, APOOL, SIX3, METTL2A, NEK8, TCF24, PPIL6, RP11-154D6.2,
ZNF2, G6PC2, SLC25A48, OPRK1, ABC13-47656900H15.1, OR51E2, DNAJA2, MARCHF6, DPP6, ZNF688, CTD-2369P2.10, MIX23, AARS1P1, ABC12-47043100G14.2, ABHD17AP7, AC003958.6, AC004062.2, AC004866.1, AC005040.3, AC005042.1, AC005176.1, AC005176.3, AC005178.1, AC005626.3, AC005741.2,
AC005777.3, AC005794.1, AC006070.12, AC006133.7, AC006328.1, AC006328.9, AC006335.10, AC006390.4, AC006499.9, AC007115.3, AC007322.1, AC007322.3, AC007322.5, AC007742.3, AC007967.2, AC007967.4, AC008622.1, AC008641.1, AC008984.7, AC009161.1, LINC03052, AC009237.6, AC009477.7, AC009480.4, AC009491.1,
AC009892.2, AC009947.5, AC009969.1, AC010086.5, AC010141.1, AC010141.6, AC010141.8, AC010154.2, AC010518.2, AC010518.3, AC011233.2, AC011380.1, AC012005.2, AC012075.1, AC012363.1, AC013410.2, AC013442.1, AC015818.6, AC016734.1, AC018696.4, AC018880.1, AC018902.1, AC019185.3, AC022210.1, AC023274.4,
AC023274.6, AC024082.3, AC026449.1, AC027124.2, AC027124.3, AC053503.2, AC055866.1, AC062016.3, AC063956.1, AC063956.2, AC068287.1, AC069499.1, AC073130.2, AC073464.6, AC078974.2, AC087499.8, AC087651.1, AC090955.5, AC091069.1, AC091304.1, AC092170.1, AC092601.1, AC092628.3, AC097463.2, AC097499.2,
AC098784.1, AC103563.3, AC103563.6, AC104581.1, AC105009.1, AC106901.1, AC112719.1, AC114755.2, AC126407.1, AC127391.3, AC133104.2, AC136616.3, AC137675.1, AC138623.1, AC171558.2, ADAM20P3, AF196972.10, AF228730.5, AF238380.8, AGPAT5P1, AL031601.4, AL049872.1, AL135842.1, AL138751.1, AL158839.1,
AL162426.1, AL356135.1, AL591704.7, AL645922.1, AP000244.11, AP000350.8, AP000567.27, AP000648.3, AP000705.6, AP000859.4, AP001506.1, AP001888.1, AP006294.2, AP1B1P2, APOOP3, ARAFP1, ARAFP2, ARAFP3, ARL2BPP7, ARL2BPP8, ARL5AP1, ATP5MC1P8, ATP6V0E1P4, B3GNT2P1, BCRP9,
BNIP3P31, BOD1P2, BOLA3P1, BPY2DP, BRD9P1, BRK1P2, BRWD1P1, BRWD1P2, BTBD7P2, BTG4P1, BUB1P1, C1QL1P1, CDRT15P5, C2orf69P4, CALML5, CDY12P, CDY13P, CDY14P, CDY15P, CDY17P, CDY19P, CDY1B, CDY23P, CDY2B, CDY5P,
CDY8P, CDY9P, CEND1P1, CFTRP3, CH17-132F21.4, CH17-184J24.2, CH17-184J24.3, CH17-184J24.4, CH17-184J24.5, CH17-212P11.6, CH17-212P11.8, CH17-220P3.1, CH17-220P3.2, CH17-220P3.3, CH17-223I5.1, CH17-223I5.10, CH17-223I5.7, CH17-333M13.2, CH17-60O17.6, CHEK2P3, CHEK2P4, CLUHP2, COX6CP8, CR753845.1, CR759815.1,
CR847794.1, CRIP1P1, CRYGEP, CRYGGP, CST11, CST9LP2, CSTP1, CT45A8, CT45A9, CT476828.1, CT476828.10, CT476828.11, CT476828.12, CT476828.13, CT476828.14, CT476828.15, CT476828.16, CT476828.17, CT476828.18, CT476828.19, CT476828.2, CT476828.22, CT476828.23, CT476828.24, CT476828.25,
CT476828.3, CT476828.4, CT476828.6, CT476828.7, CT476828.8, CT476828.9, CT47A1, CT47A10, CT47A2, CT47A3, CT47A4, CT47A5, CT47A6, CT47A7, CT47A8, CT47A9, CTA-21C21.1, CTA-415G2.2, CTB-47B8.4, CTB-60E11.12, CTB-83J4.3, CTC-233O10.1, CTC-258N23.3, CTC-281M20.3, CTC-394G3.1
